Organism: Mus musculus
Source: singleCellBase
Tissue: Pancreas

Markers, PMID 32251514 (2):
H2-Oa, Flt3

Markers, PMID 31911451 (5):
Batf3, Clec9a, H2-Eb1, Itgae, Itgax

Markers, PMID 32142650 (4):
- Batf3 (basic leucine zipper transcription factor, ATF-like 3)
- Cd74 (CD74 antigen (invariant polypeptide of major histocompatibility complex, class II antigen-associated))
- H2-Ab1 (histocompatibility 2, class II antigen A, beta 1)
- MHCII

Markers, PMID 32142650 (3):
Ab1 Itgae MHCII

Markers, PMID 32882403 (6):
Cd19, Cd3e, Itgam, Itgax, Lyz2, Ptprc

Markers, PMID 32882403 (6):
Batf3, Cd19, Cd3e, Itgax, Lyz2, Ptprc

Cell type: Dendritic cells, Pancreas
Subtypes: CDC; Batf3 MHCII+ DC; CD103 MHCII+ DC; SubTypes1; SubTypes2
Papers: Single-cell RNA sequencing of murine islets shows high cellular complexity at all stages of autoimmune diabetes | Regulatory T cell depletion alters the tumor microenvironment and accelerates pancreatic carcinogenesis | PD-L1 engagement on T cells promotes self-tolerance and suppression of neighboring macrophages and effector T cells in cancer | The Gustatory Sensory G-Protein GNAT3 Suppresses Pancreatic Cancer Progression in Mouse
